Organism: Drosophila melanogaster
Source: Alliance of Genome Resources disease annotations
Evidence codes: IEA electronic annotation

Associated genes (13):
- achi (achintya): implicated via orthology, IEA based on CUP9 (Sce)
- CG4820 (uncharacterized protein): implicated via orthology, IEA based on ZBTB16 (Hsa)
- Fas2 (Fasciclin 2): marker via orthology, IEA based on NCAM1 (Hsa)
- GstT1 (Glutathione S transferase T1): implicated via orthology, IEA based on GSTT1 (Hsa)
- GstT2 (Glutathione S transferase T2): implicated via orthology, IEA based on GSTT1 (Hsa)
- GstT3 (Glutathione S transferase T3): implicated via orthology, IEA based on GSTT1 (Hsa)
- GstT4 (Glutathione S transferase T4): implicated via orthology, IEA based on GSTT1 (Hsa)
- hth (homothorax): implicated via orthology, IEA based on CUP9 (Sce)
- mei-P26 (meiotic P26): implicated via orthology, IEA based on PML (Hsa)
- Myc (Myc): implicated via orthology, IEA based on MYC (Hsa) | marker via orthology, IEA based on MYC (Hsa)
- pira (pirate): implicated via orthology, IEA based on ULP2 (Sce)
- velo (veloren): implicated via orthology, IEA based on ULP2 (Sce)
- vis (vismay): implicated via orthology, IEA based on CUP9 (Sce)

Disease: acute promyelocytic leukemia
An acute myeloid leukemia characterized by accumulation of promyelocytes in the bone marrow and by a translocation between chromosomes 15 and 17.
Identifier: DOID:0060318
Synonyms: acute myeloblastic leukaemia type 3; acute myeloblastic leukemia type 3; acute myeloid leukaemia M3; acute myeloid leukemia, M3; acute promyelocytic leukaemia; acute promyelocytic leukemias
Parent terms: is a acute myeloid leukemia
